Disease: Radioulnar Synostosis
Species: Homo sapiens
Database: DisGeNET, all sources
UMLS: C0158761
Class: Congenital Abnormality

Score 0.3 or more (2):
TBX22, SMAD6

Score 0.1 to 0.3 (61):
- MECOM (MDS1 and EVI1 complex locus)
- B4GALT7 (beta-1,4-galactosyltransferase 7)
- SALL4 (spalt like transcription factor 4)
- APC (APC regulator of Wnt signaling pathway)
- BRAF (B-Raf proto-oncogene, serine/threonine kinase)
- CTBP1 (C-terminal binding protein 1)
- DHODH (dihydroorotate dehydrogenase (quinone))
- ELN (elastin)
- FGFR2 (fibroblast growth factor receptor 2)
- GTF2I (general transcription factor IIi)
- HOXA11 (homeobox A11)
- KRAS (KRas proto-oncogene, GTPase)
- LETM1 (leucine zipper and EF-hand containing transmembrane protein 1)
- LIMK1 (LIM domain kinase 1)
- LRP4 (LDL receptor related protein 4)
- MAF (MAF bZIP transcription factor)
- KMT2A (lysine methyltransferase 2A)
- NRAS (NRAS proto-oncogene, GTPase)
- POR (cytochrome p450 oxidoreductase)
- MASP1 (MBL associated serine protease 1)
- PTPN11 (protein tyrosine phosphatase non-receptor type 11)
- RAD21 (RAD21 cohesin complex component)
- RAF1 (Raf-1 proto-oncogene, serine/threonine kinase)
- RASA2 (RAS p21 protein activator 2)
- RFC2 (replication factor C subunit 2)
- RIT1 (Ras like without CAAX 1)
- RPL26 (ribosomal protein L26)
- RRAS (RAS related)
- SOS1 (SOS Ras/Rac guanine nucleotide exchange factor 1)
- SOS2 (SOS Ras/Rho guanine nucleotide exchange factor 2)
- TBX5 (T-box transcription factor 5)
- TWIST1 (twist family bHLH transcription factor 1)
- CLIP2 (CAP-Gly domain containing linker protein 2)
- WHCR (Wolf-Hirschhorn syndrome)
- NSD2 (nuclear receptor binding SET domain protein 2)
- LZTR1 (leucine zipper like post translational regulator 1)
- SMC1A (structural maintenance of chromosomes 1A)
- BAZ1B (bromodomain adjacent to zinc finger domain 1B)
- SMC3 (structural maintenance of chromosomes 3)
- CHST3 (carbohydrate sulfotransferase 3)
- GTF2IRD1 (GTF2I repeat domain containing 1)
- SF3B4 (splicing factor 3b subunit 4)
- COLEC10 (collectin subfamily member 10)
- CPLX1 (complexin 1)
- MRAS (muscle RAS oncogene homolog)
- KAT6B (lysine acetyltransferase 6B)
- NIPBL (NIPBL cohesin loading factor)
- SETBP1 (SET binding protein 1)
- B3GAT3 (beta-1,3-glucuronyltransferase 3)
- TBL2 (transducin beta like 2)
- DONSON (DNA replication fork stabilization factor DONSON)
- FGFRL1 (fibroblast growth factor receptor like 1)
- BCOR (BCL6 corepressor)
- SETD5 (SET domain containing 5)
- HDAC8 (histone deacetylase 8)
- PIEZO2 (piezo type mechanosensitive ion channel component 2)
- XYLT1 (xylosyltransferase 1)
- COLEC11 (collectin subfamily member 11)
- CANT1 (calcium activated nucleotidase 1)
- A2ML1 (alpha-2-macroglobulin like 1)
- ESCO2 (establishment of sister chromatid cohesion N-acetyltransferase 2)

Score below 0.1, mostly text-mined (4):
CCR7, NOG, EFTUD2, FMN1
